Disease: cleidocranial dysplasia
Species: Mus musculus
Database: Rat Genome Database disease ontology annotations
Description: An osteochondrodysplasia that has material basis in mutations in the RUNX2 gene which results in undeveloped or absent located in clavicle along with delayed closing of fontanels in the located in skull.
Identifier: DOID:13994
Synonyms: CCD; CLCD1; cleidocranial digital dysostoses; cleidocranial digital dysostosis; cleidocranial dysostoses; cleidocranial dysostosis
Parent terms: is a autosomal dominant disease; is a osteochondrodysplasia; is a Craniofacial Abnormalities
Child terms with annotated genes: Yunis-Varon syndrome (2); Parietal Foramina with Cleidocranial Dysplasia (1)
Evidence codes: IAGP association of genotype and phenotype; IMP mutant phenotype; ISO sequence orthology

Genes annotated directly (13):
- Cbfb (core binding factor beta): IAGP from MouseDO
- Cebpb (CCAAT/enhancer binding protein beta): IAGP from MouseDO
- Fgfr2 (fibroblast growth factor receptor 2): ISO from ClinVar PMID:10067911
- Magel2 (MAGE family member L2): ISO from ClinVar PMID:25473036
- Nbas (neuroblastoma amplified sequence): ISO from ClinVar PMID:24033266
- Otoa (otoancorin): ISO from ClinVar PMID:28492532
- Pcnt (pericentrin (kendrin)): ISO from ClinVar PMID:25741868
- Pex1 (peroxisomal biogenesis factor 1): ISO from ClinVar PMID:10447258
- Runx2 (runt related transcription factor 2): IAGP from MouseDO; ISO from OMIM; ISO from ClinVar PMID:10521292; 2 more | treatment, ISO PMID:29357927
- Scn1a (sodium channel, voltage-gated, type I, alpha): ISO from ClinVar PMID:25741868
- Setbp1 (SET binding protein 1): ISO from ClinVar PMID:25741868
- Tbx1 (T-box 1): IMP PMID:25209980
- Trio (triple functional domain (PTPRF interacting)): ISO from ClinVar PMID:25741868

Genes annotated directly: ISO from ClinVar (5):
Kansl1, Ptch1, Recql4, Thoc2, Zbtb20

Further genes annotated to more specific terms (3):
Msx2, Vac14, Fig4
